Organism: Caenorhabditis elegans
Source: WormEnrichr library RNAi Phenotypes WormBase 2018
Set type: genes associated with a phenotype

Genes (9):
abu-1 pqn-2 pqn-79 abu-11 abu-2 abu-4 pqn-76 Y5H2A.4 pqn-91

Gene list: pathogen infected pharynx increase WBPhenotype:0001722
